Organism: Rattus norvegicus
Source: miEAA, miRWalk GO mature

microRNAs (15):
rno-let-7d-3p rno-miR-129-5p rno-miR-382-5p rno-miR-185-5p rno-let-7b rno-miR-223-3p rno-let-7i rno-let-7b-5p rno-miR-320-3p rno-miR-338-3p rno-miR-92a-3p rno-let-7i-5p rno-miR-138-5p rno-let-7a-5p rno-let-7c-5p

microRNA set: GO0014002 astrocyte development
